Organism: Sus scrofa
Source: Gene Ontology annotations
Aspect: molecular function
Evidence codes: IEA electronic annotation

Genes annotated directly (1):
- BRD3 (bromodomain containing 3): enables, IEA

GO term: histone H3K27cr reader activity
A histone reader that recognizes a histone H3 crotonylated at lysine 27.
Identifier: GO:0140038
Parent terms: is a histone H3 reader activity
